Organism: Gallus gallus
Source: Gene Ontology annotations
Aspect: molecular function
Evidence codes: IEA electronic annotation; ISS sequence or structural similarity

Genes annotated directly (3):
- L3MBTL3 (L3MBTL histone methyl-lysine binding protein 3): enables, IEA
- PHF20L1 (PHD finger protein 20 like 1): enables, IEA
- SGF29 (SAGA complex associated factor 29): enables, ISS

GO term: methylation-dependent protein binding
Binding to a protein upon methylation of the target protein.
Identifier: GO:0140034
Parent terms: is a modification-dependent protein binding
